presumptive nephric duct
Mus musculus, Alliance of Genome Resources curated wild-type expression

Identifier: EMAPA:16369
Parent terms: part of genitourinary system
Aspect: anatomical structure

Genes expressed here (1):
- Mga (MAX gene associated): (TS13, knock-in reporter) PMID:29066359
